Organism: Xenopus laevis
Source: Alliance of Genome Resources disease annotations
Evidence codes: IEA electronic annotation

Associated genes (2):
- tubb2b.L (tubulin beta 2B class IIb L homeolog): implicated via orthology, IEA based on TUBB2B (Hsa)
- tubb2b.S (tubulin beta 2B class IIb S homeolog): implicated via orthology, IEA based on TUBB2B (Hsa)

Disease: complex cortical dysplasia with other brain malformations 7
A complex cortical dysplasia with other brain malformations that is characterized by abnormalities in coritcal brain development that has material basis in autosomal dominant inheritance of heterozygous mutation in the tubulin beta 2B class IIb (TUBB2B) gene on chromosome 6p25.
Identifier: DOID:0090132
Synonyms: CDCBM7; PMGYSA; polymicrogyria due to TUBB2B mutation; polymicrogyria, symmetric or asymmetric; TUBB2B-RELATED CORTICAL MALFORMATION
Parent terms: is a autosomal dominant disease; is a complex cortical dysplasia with other brain malformations
